Gene list: Alpha tubulin
Species: Homo sapiens
Database: Harmonizome dataset InterPro Predicted Protein Domain Annotations
Link: https://www.ebi.ac.uk/interpro/entry/IPR002452
Set type: protein domain
Association: protein-protein domain associations by sequence similarity to domain signatures
Measurement: association by computational motif search

Genes (8):
TUBA3E, TUBA1C, TUBA4A, TUBA3D, TUBA1B, TUBAL3, EHHADH, TUBA1A
